low voltage-gated calcium channel activity
Gallus gallus, Gene Ontology annotations

Enables the transmembrane transfer of a calcium ion by a low voltage-gated channel. A low voltage-gated channel is a channel whose open state is dependent on low voltage across the membrane in which it is embedded.

Identifier: GO:0008332
Synonyms: low voltage gated calcium channel activity; low voltage-dependent calcium channel activity
Parent terms: is a voltage-gated calcium channel activity
Aspect: molecular function
Evidence codes: IBA biological aspect of ancestor; IEA electronic annotation

Genes annotated directly (5):
- CACNA1B (calcium voltage-gated channel subunit alpha1 B): enables, IBA
- CACNA1F (calcium voltage-gated channel subunit alpha1 F): enables, IBA
- CACNA1G (calcium voltage-gated channel subunit alpha1 G): enables, IBA; IEA
- CACNA1H (calcium voltage-gated channel subunit alpha1 H): enables, IEA
- CACNA1S (calcium voltage-gated channel subunit alpha1 S): enables, IBA
